Set: MAX C2C12 mm9
Species: Mus musculus
Database: Enrichr library ENCODE TF ChIP-seq 2015
Set type: target genes near binding peaks of a transcription factor in ChIP experiments
Resource: http://genome.ucsc.edu/ENCODE/downloads.html

Genes (2000):
Yif1b, Fkbp5, Srfbp1, Cenpw, Dhx40, Zgrf1, Dync1li2, Zc3h10, Cox18, Slx1b, Washc2, Dohh, Krit1, Hsp90b1, Gm16677, Osgep, Hmox1, 8430423G03Rik, Cgref1, Zfp94, Tmem80, Gm17769, Dido1, 2500004C02Rik, Xpnpep3,
Prep, Zfp661, Mir5135, Recql4, Stom, Ddx47, Adk, Zbtb24, Haus8, Tfcp2, Ssrp1, Rgcc, Wdr89, Rab24, Usp47, Clpp, 4930549G23Rik, Zfp202, Pom121, Mcfd2, Commd9, Commd5, Ercc6l2, Gorasp1, Ppwd1,
Dph2, Mettl25, Lamtor1, Pin4, Ilk, Samm50, Nfya, Wdr25, 4930426L09Rik, Ola1, Parn, Iscu, Ptrh1, Gm15772, Abracl, Klhl22, Gm13483, Mthfd1, Mrpl16, Nceh1, Dhrs7b, Acadvl, Wdr18, Exosc2, Znhit3,
Smyd5, Abcb6, Cltc, Raf1, Calr3, Zfp207, Thap11, Abcf2, Nfx1, Rpl35, Ap1m1, Zfyve16, Ddx20, Aco2, Chaf1b, Peg13, Vps33a, Zfp341, Skic3, Tle1, Ap2a2, Mrpl17, Spryd4, Rrp1, Pus7l,
Mtx2, Wdr75, Ttc21a, Eif2b4, Sfxn1, Ccny, Lztfl1, Irf2bpl, Cep83os, Ywhaq, Lamp1, Ptcd3, Mettl13, Coa8, Dnajc9, Nup85, Ndufb9, Rpl34, Zfp41, Specc1l, Map2k7, Rbm25, Gm38431, Rps26, Sec31a,
Trappc9, Slc25a40, Kat2a, Dusp2, Faap20, Zfp747, Lima1, Dut, Rhoa, Atp6v0d1, Emg1, Gm2518, Top3b, Brd8, Rrp7a, Smc1a, Ndufaf8, Ndufaf5, Nol8, Wdr74, Rpl13, Zfp62, Rpn1, Zc3h7a, 1700123M08Rik,
Dph3, Slc25a1, Trappc4, Msto1, Rpl28, Mcm6, E030011O05Rik, Rpap1, Hyou1, Taok2, Zfp668, Degs1, Mrpl35, Fbxl6, Ppp2r3c, Taf12, Nras, F730043M19Rik, Dyrk3, Tubgcp4, Dctn2, Mrpl58, Polr1f, Trmt5, Fkbp10,
Ruvbl1, Pogk, Cops8, Cabin1, Riok2, Rpl37a, Fhl4, Bnip1, Utp15, Phtf1, Mrps2, Nuak2, Naf1, Hilpda, Dxo, Tubg1, Tspan15, Chtf8, Troap, Ankrd46, Snai1, Atp5f1d, Snhg8, Tspan5, Ifrd2,
AK010878, Ttll12, Rps14, Pitrm1, Ttf1, Llph, Iars1, Acat1, Wdr90, Isy1, Calm3, Srpk1, Ganab, Mrpl30, Actr6, Rcc1l, Zfp738, Naa10, Cstf2t, Clta, Ccdc88a, Atp5if1, Nop10, Vps28, Utp20,
Golt1b, Kbtbd4, Gnpat, Psmd1, Rad51, BC055324, Cers6, Dgkz, Htra2, Carmn, Mybl2, Prcc, Hps6, Pop1, Ralb, U2surp, Iba57, Naxe, Ncoa4, Lrpprc, Glyr1, C1d, Utp3, Tcerg1, Prdx3,
Fgd6, Coq8a, Ipo4, 1700102H20Rik, Lman2, Dcaf12, C1qbp, Tpx2, Helq, Dhx9, Fdxr, Ddx42, Srp68, Gspt1, Ano6, Guk1, Mrpl52, Mphosph10, Snw1, Snap23, Ppp1r8, Pnpt1, Junb, Zfc3h1, Nup62,
Cfap96, Ogg1, Bhlhe41, Rars1, Nol6, Adam17, Ptk2, Gabpb2, Noa1, Wdr73, Utp25, D030047H15Rik, Vapa, Alg2, Adat1, S100a13, Rabif, Ascc3, Orc4, Thoc5, Gm10941, Pycr2, Xpc, Trap1, Hk2,
Gpc6, Atm, Mien1, Slx9, Zfp729a, Trp53rkb, Oip5, Hspbap1, Laptm4b, Phf20, Mipol1, Znrd2, Eif2b5, Cinp, Faap100, Psme3ip1, Hltf, Dus2, Spdyaos, Dnaaf10, Esyt2, Pex11b, Rfc5, Tor1b, Farsb,
Rps13, Ctif, Pycr1, Tdrkh, Cyp51, Timm9, Fzd3, Mob3a, Hspd1, Gle1, Akap1, Lmbrd2, Nat10, Napg, Actr3, Plod3, Grcc10, Nop14, Ap4e1, Eif3l, Rpl34-ps1, Cers5, Ebag9, Snhg17, Larp7,
Tssc4, Atp23, Brca2, Nubp1, Mmachc, Tcp1, Usp36, Myo19, Pcbp3, Snhg7, Gsn, Rps6, Gak, Rpl38, Ccdc77, Siah2, Cfap119, Ykt6, Phtf1os, Arpc3, Rxylt1, Immt, Cnbp, Abhd16a, Eif3a,
Eef1d, Ddx21, Fitm2, Entr1, Wrap53, Arrdc2, Dusp11, Zfp367, Slf2, Ccdc62, Rpl22l1, Thap7, Rpl23, Tbk1, Ptpn22, Babam2, Mrpl39, Rdh13, Usp1, Ptges2, Scaf1, Smim7, Zfp365, C920009B18Rik, Samhd1,
Sec24a, Dcp1a, Gpn3, Mtres1, Cct6a, Sun2, B230219D22Rik, Brd2, Aup1, Sec61a2, Septin7, Mks1, Nfe2l1, Rbbp4, Mak16, Selenok, Vps25, Usp16, Arhgap1, Nup42, Zfp706, Smarca2, Mrps18c, Srf, Gabarap,
Trir, Cdk5rap3, Agtrap, Mcts2, Fsaf1, Setd4, Rpl9, Slc10a3, Csde1, Thrap3, Diaph3, Marchf8, Idi1, Eci1, Ranbp1, Qrsl1, Pnpla7, Zfp383, AA543186, Hsd17b7, Snrpd3, Cdca7l, Mcoln1, Elac2, Psmc2,
Asb3, Zdhhc3, Gusb, Poli, Rmdn1, Dus4l, Hdhd2, Gclm, 4933430I17Rik, Chchd6, Ggct, Wdr81, Cmss1, Mt2, Tgif2, Pcnt, Mtch1, Psap, Srsf1, Prpf4, Gnl2, Metap1d, Mpdz, Ttll4, Crebrf, Hoxc11,
Med18, Kpna3, Psma5, Myo5a, Cog5, Slc38a2, Pigt, Trio, Galnt11, 6230400D17Rik, Dapk3, Narf, Ccz1, Wdr76, Ncbp2as2, Mettl1, Nfib, Ppp1r12b, Eif3e, Grwd1, Mtch2, Dmac2l, Rars2, P3h4, Fdxacb1,
Slc16a13, Chn2, Mecr, Epg5, Mrpl43, Fastkd2, Mrps33, Tzmp1, Emc4, Slc29a2, Sec24c, Armc1, Cdk4, Smu1, Hspe1, Trit1, Actr10, Kdelr2, Ndufv1, Gmpr2, Chid1, Cep83, Zfp871, Pes1, Eif4e,
Cyp4f41-ps, 4930503L19Rik, Gtf2h3, Zfp451, Sf3b6, Adpgk, Sarm1, 6330549D23Rik, Zfp568, Rps27rt, Wdr7, E2f5, Drg1, Sod1, Ddx55, Clhc1, Rrp12, Uck1, Dnph1, Gtf2ird2, Lfng, Cwc22, Reno1, Ctdp1, Rcc2,
Usp8, Zdhhc17, Kctd7, Srp19, 2610005L07Rik, Ddx28, Gm2093, Chmp7, Npcd, Hat1, Sh3gl1, Ap5z1, Ankrd26, Met, Hlf, Akap8, Npr3, Eri1, Bop1, Lmbr1, Psmc3ip, Ercc5, Vkorc1, D16Ertd472e, S100a1,
Pgghg, Ddost, Eid1, Dcakd, Asph, Cnot8, Scaf8, Ptgr2, Nes, Cnot6, Snhg6, Cisd1, Polr1g, Casp7, Cfap298, Mmadhc, Qtrt1, Blm, Vps50, Ier5l, Dusp1, Asap1, Tubd1, Csf1, Smpdl3b, Gzf1,
Txlna, Il4i1b, Mix23, Birc5, Fam32a, Eprs1, Prpf40a, Fam133b, Get4, Abraxas1, Slc38a10, Nasp, Pcna, Hacl2, AU019823, Zfp28, Morn1, Id1, Drosha, Hey2, 1700028E10Rik, Rapsn, Alkbh5, Cdca4, Appl2,
Exosc6, Serinc1, Fmnl3, Zdhhc1, Atp6v0a1, Deptor, D2hgdh, Ddx11, Hook2, Arhgap18, Tst, Rangap1, Tbc1d25, Sar1a, Ercc6, Dusp6, Wdr36, Rpl31, Pcyt2, Catsper2, Mars2, Ormdl1, Stard6, Mtmr6, Gemin6,
Fignl1, Dhps, Ubtd2, Asns, Snhg20, Bora, Pdk4, Rbbp5, Mlycd, Nom1, Washc4, Cmtr2, Hus1, Caprin1, Nudt3, Cox16, Cox5a, Rpl32, Incenp, Thg1l, 1700037C18Rik, H13, Fam120b, Chchd1, Slc25a26,
Pdrg1, Psph, Tmem208, Zbtb49, Mrps34, Gm4925, Shld2, Ywhae, Ostm1, Coa3, Eif2b3, U2af1, Tsr2, Slc16a1, Sufu, Ahcyl1, Dync2i2, 1700001G11Rik, Gpr155, Rps27, Ddias, Clcn6, Cast, Ankfy1, Kpnb1,
Gsto1, Tgfb3, Dtwd1, Dnlz, Rbm4b, Tiprl, Zmpste24, Dis3, Sf3b2, 3300005D01Rik, Snn, Vps51, Nprl3, Rabep2, Gdpgp1, Rpf2, Rnaseh2a, Mapk1, Fam171a1, Tbcel, Ankrd37, Dnajc5, Nek9, Ncbp1, Plk2,
Cdk2ap2, Ciao2a, Emc7, Slc35e3, G2e3, Sub1, 9130401M01Rik, Sgta, Dpy19l4, Rpl18a, Srr, Erbb2, Sumo3, Mpdu1, Utp6, Elp2, Racgap1, Dop1a, Rps8, Plekhj1, Ercc8, Ifi35, Cdk7, Yju2, 6030458C11Rik,
Eda2r, Prdx2, Ext2, Dnajb4, Gins3, Mrpl9, Rps15, Mrto4, Noc3l, Npc1, Eri3, Dnaja3, Dcph1, Aspscr1, Bsg, Krtcap2, Prmt5, Naglu, Smarcd2, Timm10, Naa60, Bcap29, Uba52, Gm15408, Hdhd3,
Ears2, B3gat3, Ppp1r15a, Hinfp, Atxn7l1, Sptan1, Dhrs9, Gosr1, Ep400, Ost4, Polr3a, Mrpl20, Max, Cep41, Ccdc86, Dhrs11, Sirt6, Lrr1, Phf5a, Tomm22, Eif3g, Pura, Sdc4, Ikzf5, Btf3l4,
Nup155, Ift70a1, Casc3, Mbtps1, Haus2, Fhod1, Cpq, Glt8d2, D030028A08Rik, Atg3, Tnfrsf21, Eps15l1, Gm15545, Cnot10, Zfp948, Esco1, Gcsh, Rubcn, Magohb, Pop7, Scfd2, Ddx51, Fbxl18, Eid2b, Otud4,
Gtf2f2, Ddx19a, Cfap20, Pus3, Cenpf, Crls1, Map2k6, Wbp1, Utp23, Ythdf2, Bcl7b, Slc36a1, Zc3h11a, Ptrhd1, Fau, Pnpo, Sf3b1, Zcchc7, Recql, Dnajc11, Gaa, Stmn1, Ints15, Coq10b, Ccdc57,
Idh1, 1700030K09Rik, Stk11ip, Pola2, Atic, Tbccd1, Hemk2, Vps11, BC052040, Atp5mf, Cdc40, Pola1, Cdc42se2, Ndufaf4, Izumo4, AV039307, Dffb, Pum3, Phb1, Ckap4, Sf3b3, Slc6a6, Xrra1, Mrpl40, Polr2e,
Ddx27, Top2a, Rbm34, Tasp1, Atg5, Swi5, Ilf2, Dlg1, Abhd14a, Aamp, Cxcl10, Stoml2, Ect2, Zfp688, Slc4a11, Arhgap12, Zscan12, Nup93, Vcpkmt, Hnrnph1, Pcbd2, Timm29, Snrnp27, Slc4a8, Dynlt2b,
Ndor1, Slc7a6os, Kdm1a, Ppcdc, Txn2, Chchd4, Thumpd3, Siva1, Calm1, Qtrt2, Kifc1, Miga2, Mboat7, Prim1, Ncs1, Kcnk5, Smc2, Myl12a, Tatdn1, Lmf1, Nfyb, Lipt1, Brf2, Zgpat, Cry2,
Tyms, Med22, Pusl1, Ntmt1, Eif2s3x, Macrod1, Anln, Rad54b, Uchl3, Tpd52l2, 4933433G15Rik, Top1mt, Cdc42, Cdc6, Map3k14, Lactb2, Mrpl45, Ccnt1, Tmem63a, Senp5, Rpl7l1, Rpia, Gramd4, Dcps, Rflnb,
Wdr26, Med21, Lonrf1, Psmd9, Rpl37, Alg8, Zfp84, Fam174c, 4930455D15Rik, 4921536K21Rik, Emc8, Dcaf10, Rnd1, Wrnip1, Ruvbl2, Sap30bp, Mob1b, Mrpl2, Nutf2-ps1, Rps20, Derl1, Spring1, Golga3, Dctn4, Lasp1,
Mepce, Gtpbp4, Nme6, Dus1l, Cox7a2l, Alyref2, Rin1, Ppan, Urod, Myo10, Ess2, Dhx35, Rad51ap1, Lmbr1l, BC027231, Rad9a, Psmd12, Afmid, Tfip11, Golga5, Sco2, Pigu, Rtn4ip1, Abcc1, Aldh9a1,
Ergic1, MIR193, Trub2, Srek1ip1, Zfp110, Eif2b1, Id3, Wdr45b, Matr3, Polr3d, Pdk2, Borcs7, Fbxl9, Cdc42bpb, Washc5, Ints2, Parp1, Appbp2, Plekha4, Trmo, Tent4b, Polr3e, Pla2g12a, Ttc4, Arsj,
Apbb3, Trmt44, Dscc1, Kdsr, Rrm1, Surf1, Tmem97, Rplp0, Gadd45g, Nudcd3, Sgpp1, Pdia6, Ssbp1, Rnmt, Zfp213, Togaram1, Atp5f1e, Nit2, Smyd4, Pmf1, Gm1976, Dtymk, Rbm8a, Prr13, D8Ertd738e,
4831440E17Rik, Ist1, Ylpm1, Ttc8, Scrn3, Dyrk1b, Serpine1, Lsm7, Nuf2, Mief2, Zfp146, Serf2, Zfp335, Psmg2, Scamp3, Eif2a, Mdn1, Bltp2, Top3a, Zfp438, Cdca2, Eefsec, Arfgap3, Matcap1, Psmd5,
Glb1, Ndufs3, 2010204K13Rik, Fbf1, Chrna1, Farsa, Eftud2, Pigw, Mt1, Cnot9, Tcp11l2, Huwe1, Ecd, Zscan29, Pip5k1c, Odc1, Faf1, AI413582, Ccdc43, Pms1, Eif4g1, Lap3, Engase, Tpk1, Mettl4,
Ier2, Zpr1, Vwa1, Atp6v1h, Mafk, Wdr70, Mta2, Utp4, Tigd2, Mrpl22, Nudt8, Appbp2os, Ddx49, Phf7, Septin2, Chlsn, Zfp964, Mtf2, Trdmt1, Hnrnpk, Trim44, Atp5mc2, Kxd1, Gpatch8, Api5,
Ccar1, 1700125G22Rik, Tubgcp6, Nup43, Rcl1, Senp3, Snrnp25, Polr3k, Triobp, Ciao1, Txnip, Afg1l, Ddx56, BC003965, Gatb, Cherp, Snrpa, Mmaa, Tmc6, Gosr2, Lyar, Vrk1, Rad18, Gemin2, Pus1,
Rnf14, Pfas, Taf4b, Fkbp1a, Smcr8, Cutc, Tbc1d15, Dmac2, B130034C11Rik, Pwp2, Lgals9, Atp5mc1, Ncbp2, Cth, Ulk2, Hsp90aa1, Phykpl, Dimt1, Yae1d1, Bard1, Rela, Dhx37, Usp6nl, Rabggtb, Dhx8,
Irak2, Sil1, Ndufs4, Bet1l, BC024978, Ift20, Polm, Golga1, Parpbp, Sdhaf1, Entpd4, Mcm2, Ubald1, Atp13a1, Taf8, Nfat5, Zfp106, Gtf2a1, Akap10, Mfsd1, Dnajb12, Aaas, Jmy, Slc25a33, Uprt,
Eif3i, Ptdss1, Txn1, Cs, Mark2, Atf7, Snx5, Pecr, Tex30, Trappc5, Mcm3ap, Cacnb3, Tfdp2, Magi1, 1110038F14Rik, Mapk1ip1l, Ccar2, Wsb1, Dph1, Nrde2, Ddx24, Myh10, Bacc1, Higd2a, Nt5c3,
Rmdn3, Polr3f, Vac14, Tma16, Tgs1, Polr2f, Hmgxb4, Trmt10a, Trmt1, Zswim3, Rnf227, Mthfd1l, Pum2, Per1, Josd2, Gfm1, Herpud2, Cct8, Utp18, Cenpt, Toe1, Kif11, Exosc7, Endov, Trnau1ap,
Slc33a1, Letm2, Fbln1, Pmpca, Lonp1, Aqp5, Tle3, Ttf2, Irak1bp1, Ubl7, Rnf38, Slc33a2, Clint1, Gm16062, Alg3, Pgam1, Nopchap1, Mcm3, Mrm1, 4930502E09Rik, Anapc5, Timm50, Pole4, Upf3a, Zfp622,
Tk1, Ddx41, Dnajc2, Idh2, Twnk, Zfp113, Haspin, Nup54, Scand1, Notch2, Ercc3, Supt3, Ilf3, Polr3h, Fnip2, Adsl, Mkrn3, Mrps31, Fhl2, Zfp655, Spout1, Ddx52, Ldah, Gm8883, Aimp2,
Rasal2, Nudt6, Uqcrq, Trnt1, Smarcc1, Rps19, Mcrip1, Klhl20, Secisbp2, Nsfl1c, Noc4l, Rad51c, Ptrh2, Rrp15, Snx15, Ccn1, Heatr1, Adprh, Sptssa, 1500015A07Rik, Exosc4, Tmx1, Ccdc85b, Ino80b, Iftap,
Sec23ip, Hdlbp, Cnpy3, Timcc, Gm3230, Raver1, Nupr1, Lsg1, Thop1, Tbp, Seh1l, Dbnl, Arpc5l, Tarbp2, BC016423, Ddhd2, Ddx18, 1700016L04Rik, Ube2i, Olr1, Pex2, Mrpl11, Taf1c, Tmem101, Poglut1,
Chd1l, Snrpg, Tctn3, Polg2, Drg2, Rbm17, Sowahc, Disp2, Snord49b, Luc7l, Coxfa4, Ndufa10, Nt5m, BC051226, Bin3, Cntrl, Atad5, Tsacc, Tbl3, Bax, Tpr, Septin10, Rrn3, Cyp20a1, Ppp1r15b,
Loxl1, 1700045H11Rik, Nt5c, Zfp593, Mpzl1, Amn1, Rab10, Gdpd1, Rad17, Nxt1, Trib1, Aldh18a1, Phlda1, Las1l, Alms1, Slc30a5, Cdnf, Lpin3, Polr2i, Rpl36a, Gm20604, Bod1l, Rmnd1, Vmp1, Cbx6,
Tmem106c, Senp1, Ppp2cb, Srp14, Sass6, Rps23, Mrs2, Mtdh, Cdc37l1, Nhp2, Klhl28, Uso1, Mknk1, Mybbp1a, 5430402O13Rik, Eif4a1, Pla2g2e, Mmab, Nabp2, Anapc1, Atg4c, Atxn7l3b, 4930593A02Rik, Nfkbil1, Selenos,
Hint3, Slc39a6, Ints1, Rnf157, Amacr, Bag5, Trpc4ap, Rack1, Nsun2, Afg2a, Ctu1, Slc7a6, Nol10, Gcfc2, Ube3d, P4ha2, Klf5, Edrf1, Snord12, Zfp961, Mapkapk5, Slc26a2, LOC100503496, Ccdc117, Fbxw8,
Mrpl28, Orc3, Nvl, Yipf2, Pip4p2, Dennd6b, 1810009A15Rik, Snora17, Cdk20, Med23, Pbdc1, Msh6, Xrcc6, Uggt1, Mims1, Dock4, Poldip2, Micu2, Tmem131l, Klhdc3, Mkks, Acadsb, Focad, Slc35b2, Pih1d2,
Pisd-ps2, Rpl30, Ak2, Gstp1, Tmem175, Tbc1d5, Nob1, 8430429K09Rik, Fam3c, Ndufa7, Ciao2b, Psmg1, Usp39, Nip7, Tcam1, Alpk1, Nap1l1, Erh, Slc38a12, Bcs1l, Rmrp, Rad23a, Alg11, Dhx16, Sys1,
Ppif, Sf3a2, Park7, Zfp317, Mrpl44, Fmn1, Uspl1, Adipor1, STRA13, Scrib, Srxn1, Snx18, Mrpl15, Naa40, Spink10, 5430405H02Rik, Fam168b, Mrm3, Edem2, Rnf185, Tvp23b, Mcrs1, Aasdh, Acp2, Pbk,
Erap1, Tube1, Rpsa, Nhlrc3, Ubxn6, Mtif2, Alkbh7, Fam91a1, Wdhd1, 2410002F23Rik, Gm4890, Serhl, Tsen2, Pyroxd1, Snapc4, Tomm70a, Inf2, Dym, A4galt, Nol12, Ccdc15, C030006K11Rik, Prpf6, Pus7, Haus1,
Rnf126, BC049762, Dpp8, 5730408K05Rik, Vgll4, Lztr1, Adora2b, Atp1a1, Uhrf1, Rpa1, Rai14, Ropn1l, Hcfc2, Zfp35, Dusp18, Gm16023, Haus6, Cited2, Chka, Taco1, Kifc5b, Obi1, Pts, Mre11a, Sirt1,
Lta4h, Rps18, Tut1, Uggt2, Tmem132a, Fam53a, Cdca5, Ppp3cc, Ccnl1, Mfhas1, Sesn1, Pdia5, Mitd1, Axin1, Ndufaf2, Jpt1, 2610318N02Rik, Pelp1, Nelfb, Psmb2, Mob1a, Ccne2, Cirsr, Eef2k, Rps2,
Surf6, Grpel2, Med27, Prelid3a, Chmp4b, Snrnp200, Tbcb, H4c16, Apbb1ip, Tmem230, Eif2s2, Zranb2, Rwdd1, Tnpo3, Ten1, Pdia4, Mrps9, Myh9, Nfkbiz, Ipp, Clcn3, Pomt1, Gchfr, Polr1b, Plscr3,
Armc9, Kpna6, Ddx46, Mir5136, Asb1, Ndc80, Skp1, Agpat4, Gpx1, Trub1, Mettl17, Zc3h13, Prorsd1, Zfp90, Vma12, Nup37, Fanci, Gstcd, Mtbp, Chmp6, Pdcd6, Mthfd2l, Tbc1d32, Hbp1, Bahcc1,
Bloc1s2, Tra2a, Mterf3, Trp53, Zbtb9, Hadha, Pank2, Sf3a3, Rrm2b, Abhd17a, Hps5, Pms2, Ppil3, Fam98a, Strada, Dnal4, Polr2m, Tmem234, Rpl26, Zfp672, Fntb, Paics, Grn, Gfod2, Mitf,
Nsf, Fam171b, Dnajc1, Dgcr8, Slc39a11, Gm12191, Ncbp3, Hexa, Hira, Galk1, Exosc1, Snx8, Grk4, Thoc1, Mrpl21, Nufip1, Timm13, Lsm4, Qtgal, Fam149b, Paip2, Tpst2, Tuba4a, Eme2, Trmt6,
Ndufa5, Nutf2, Nsrp1, Polr1has, Rptor, Rbm22, Anapc15, Sft2d2, Ints5, Ppp4r3b, Ndufaf7, Rps10, Fv1, Edf1, Trmt10c, Mrps18a, Agk, Tmem138, Surf2, Brme1, Slc61a1, Txndc16, Sfpq, Thbd, Cks2,
Thap4, Man2c1, Selenow, Flcn, Dock1, Alg12, Mtmr12, Dcp2, Mtpap, Armc7, Cdk1, Mysm1, Cnpy2, Minpp1, Tbcd, Rsl1d1, AA465934, Cmc1, Tstd2, Gm14137, Asb6, Vti1b, Manbal, Eeig2, Zfp472,
Hmgcl, Mapk7, Prps1l3, Pelo, Osbpl1a, Ddx39a, Espl1, Exoc7, Eva1c, Dna2, Mri1, Telo2, Pdxk, Fkbp3, Tbc1d7, Atp5mc3, Slc39a14, Morc3, Fbxo38, Fra10ac1, Tsku, Rexo4, Ywhah, Ptprs, Fkbp7,
Serp1, Dsn1, Rps19bp1, Fpgs, Rps21, Fubp1, Eral1, H2ax, Lnpep, Snhg5, Tsfm, Uba1, Pias4, Selenof, Rbak, Ube2d-ps, Clcn4, Gm19619, Zc3hav1l, Tmem179b, Clec2d, Naa50, Ccs, Mrps5, Meis1,
Acadm, Crebl2, Erlin1, Cluh, Rpl7, Psmb10, Cep68, BC029722, Vgf, Tmppe, Gpam, Ankib1, Hnrnpab, Hgh1, Smarcad1, Tbc1d2, Rpusd2, Ppil4, Nars1, Pex39, Lemd2, Impdh1, Stx12, Npm1, Pigc,
Mtx3, Ntaq1, Zbtb25, Arfgap2, Parp6, Chchd5, Snrpc, Actn1, Kidins220, Akr1b1, Ankra2, 1700003G18Rik, Idua, Tmem169, Ubqln1, Zdhhc24, Dnpep, Gpatch4, Atp5mk, Lrrc58, Top1, Dpp7, Mrps23, Katnbl1, Polr1e,
Spcs1, Erlin2, Lrrc57, Get1, Dvl2, Rps17, Polr3b, Pla2g6, Ankrd40, Rmi2, Bbs5, Sugp2, Coa7, Cad, Cox15, Ddx17, Vps4b, Gadd45b, 4632415L05Rik, 4933404O12Rik, Slc3a2, Psmd3, Rpl39, Zfp865, Adprs,
2310001K24Rik, Cyb5b, Sac3d1, Klhdc4, Mir206, Thap6, Kansl2, Glipr2, Nfs1, Per3, Tefm, Abcf1, Odad4, Gorasp2, Nup133, Tex10, Prkab1, Tars1, Rpl10a, Prelid3b, Cops7b, Pip4k2a, Slc60a2-ps2, Tfb2m, Rps28,
Eldr, Gnb1l, Trpm7, Nln, Pdcd11, Sppl2a, Ltv1, Micu1, Them4, Mettl8, Vps29, Wdr77, Tmco1, Mcm5, Zzz3, Cd2bp2, Eif2s1, Neurl2, Suclg1, Vav2, Aimp1, Rmp24, Zfp386, Safb, Ctps1,
Cebpz, Ccdc87, Stk35, Mns1, 2310034G01Rik, Entpd6, Atp6v1c1, Myl6b, Eif3h, Mief1, Snrnp48, Ndufs7, Ap1g1, Rpl14, Arfgap1, Ncapg2, Nsmce2, Kctd5, Acbd5, Mfap1a, Eif4a3, Nagk, Ydjc, Ankle2, Haus4,
Runx1, Aatf, Orc5, Rab26os, Snrnp40, 2810408M09RIK, Cpped1, Rab5a, Pi4kb, Ccno, Xpo4, Esf1, Jagn1, Ranbp2, Gnpnat1, Mrpl1, Tnfaip1, Lekr1, Skp2, 4632427E13Rik, Timm22, Cdc20, Nagpa, Apex1, Ubac2,
Rfc3, Tsr1, Dap, Nufip2, Uvssa, Arhgap11a, Bcas2, Pafah2, Sec13, Ptgs2, Fh1, Rhebl1, Ints3, Etf1, Cep192, Gm15787, 1110004F10Rik, Ttbk2, Cops4, Natd1, Ap1ar, Pdcd2, Ttc27
